Gene set: C3A LIVER
Species: Homo sapiens
Database: Enrichr library Cancer Cell Line Encyclopedia
Set type: genes highly expressed in a cancer cell line relative to other lines
Resource: https://portals.broadinstitute.org/ccle/home

Genes (387):
SLC38A11, FKBP6, ACAA1, FGFR4, SLC22A7, ESPN, GPC3, SERPINA7, TTLL4, TTR, NOTUM, AGXT, CYP2W1, SLC67A2, CTNNBIP1, BHMT, SMIM24, NR1I2, MIXL1, SULT2A1, PECR, LOC100652954, SLC17A2, SERPINA6, CHST9,
RGN, CPB2, F2, MLXIPL, GK, CHST13, SLC30A10, AAA1, CFI, SLC2A2, SSC4D, PTGDR2, SERPINC1, ERICH4, SLC39A5, RASSF4, HGFAC, MST1, CYP19A1, DLK1, AHSG, MOGAT2, LGR5, FGB, APOE,
IGSF1, C4BPA, SERPINA3, THPO, PRAP1, MYOM3, CLDN6, AOC3, SLC38A3, LCN15, APOA2, ADH6, SLC17A9, MBL2, LOC100652995, GLTPD2, ANG, MALRD1, BTBD16, HPR, ZIM2, VSIG10L, HLF, APOM, C5,
BEST4, PCK1, FOXA3, CACNA2D4, GPAM, PEG3-AS1, AGT, F13B, LSMEM2, SEMA4G, AQP11, APOC3, HP, LOC100128176, INHA, LOC200772, TMEM198, SLC51A, ABCG8, LOC283050, FAM3B, MTTP, TRIM15, ART4, A1CF,
ENPP3, PRODH2, MAT1A, ITIH1, VPS54, TMED6, ADH4, GIPC2, DUSP13B, ADGRG3, SYN3, HPD, LGALS2, KRT23, SERPIND1, APOH, GLYCTK, SLC6A11, TMEM37, EMX1, MOGAT3, F10, PHETA1, PUS10, DHRS2,
UPK3A, ITIH2, LOC100505565, RBP4, HTR6, PEG3, RHBG, MIOX, LINC00261, SERPINF2, C4BPB, CYP4F2, SLC22A3, ABCC11, CYP8B1, COMP, ASGR1, LOC100506385, ALDH4A1, FAM43B, PCYT2, CP, ACSS3, KIF17, COL27A1,
ABCB1, FN3K, SLC6A14, SRARP, RBP2, LINC00862, IGDCC3, SERPINA4, C8G, RPS6KA3, F5, LOC100506405, CPN2, AMN, ALB, ORM1, BPIFB2, A2M, ICAM4, HNF1A, CRYAA, DMTN, SLCO2B1, NR5A1, TRIM10,
SLC7A9, DIO1, ACTA1, VIL1, SLC28A1, ALDH8A1, HPN, LOC645722, SOAT2, CEACAM1, SPATA18, MIA2, SNORC, TRIM50, ABCC2, TYMSOS, TMEM51-AS1, EPO, ABCC6, APOA5, CYP3A43, LCAT, FETUB, ACADSB, ELP1,
TNFSF14, VWCE, CHDH, SERPINA1, MASP2, SLC26A1, FABP1, FTCD, TECTB, MRAP, GNMT, ANGPTL8, FGG, LIPC, SLC25A47, PTCHD4, TAS1R1, LOC388588, APOA4, SSUH2, LINC00479, FBXO2, FYB2, RABEPK, ZNF556,
CCL16, TBX10, LOC100507194, PAH, IGFBP1, IL22RA1, ABAT, CLDN19, GCKR, NPM2, DNAJB13, UNC5CL, SERPINA10, MAOB, ARHGEF10L, FBXO31, C20orf204, AMT, NR1H4, CDH16, VTN, CRIP3, ASGR2, PIPOX, CA5A,
SLC13A5, MT1G, ANGPTL1, NAT8, HAMP, ELOVL2, LOC285889, LOC100507410, PON1, LOC100506860, DUSP9, PHYHIPL, ABCG5, CPN1, SLC13A3, PLA2G12B, ODAM, PFKFB1, MAMDC4, DNAH17, SARDH, HEPACAM, CYP3A7, LOC100128750, SLC51B,
KCNQ1OT1, TFB1M, SLC47A1, TAT, FAM13C, GPD1, C8A, F11, FOXH1, ORM2, HAAO, BANP, PGC, RBP5, EXOC3L4, C2orf72, TCP10L, SERPINF1, LINC00574, CIDEC, FUT6, KLHL14, GLOD5, HYAL1, LIM2,
CCDC146, KLB, HNF4A, NR0B2, ETNPPL, FITM1, SLC6A4, KIR2DL1, PRPSAP1, LEAP2, NEU4, ITIH3, HGD, LINC01549, PLEKHB1, GLUD1, HNMT, NAALADL1, APOA1, MBNL3, AKR1D1, NKD1, EFCAB12, F7, FGA,
GJB1, ENTPD5, AGMAT, SLC2A9, RAB42, SHBG, PDPK1, TLDC2, PHAF1, TM4SF5, CDHR2, MATN3, TUBB1, CX3CL1, KHK, SLC5A9, SULT1A2, PLA2G2A, APOB, UGT2A3, AMBP, SP5, MYORG, SLC23A1, FGL1,
CYP27A1, TMEM150A, TKFC, GIP, MST1L, LOC100505649, ZNF385C, APOF, ANO7, DQX1, CREB3L3, SLC22A31, ISM2, DNMT3L, GPER1, C2, FMO5, PROC, AFP, GAS2, KIAA2013, SEMA3G, VSNL1, HEXIM2, LOC100505727,
ZNF503-AS2, PKLR, SNX5, SCN1A, AGFG2, SPMIP5, CRLF1, XK, UBD, SERPINA5, NPC1L1, TF
